Organism: Mus musculus
Source: Alliance of Genome Resources curated wild-type expression (part 6 of 6)
Aspect: anatomical structure
Further genes annotated only to more specific terms: 3209

Genes expressed here, continued:
- Slc2a5: (TS19, RNA in situ) PMID:16602821
- Ank2: (TS19, RNA in situ) PMID:16602821
- Ncor1: (TS19, RNA in situ) PMID:16602821
- Fat3: (TS22, RNA in situ) PMID:17131403; (TS27, immunohistochemistry) PMID:17131403
- Meis3: (TS19, RNA in situ) PMID:20059953
- Iars2: (TS22, RNA in situ) PMID:14681479
- Hdac3: (TS19, RNA in situ) PMID:16602821; (TS21, RNA in situ) PMID:20979029; 1 more
- Mapk6 (mitogen-activated protein kinase 6): (TS22, RNA in situ) PMID:14681479
- Arg2: (TS22, RNA in situ) PMID:14681479
- Celsr3: (TS28, RNA in situ) PMID:16487141; (TS23, RNA in situ) PMID:21267068; 1 more
- Nedd8: (TS19, RNA in situ) PMID:16602821
- Elovl2: (TS22, RNA in situ) PMID:14681479
- Pou3f1: (TS15, immunohistochemistry) PMID:8652411; (TS15, RNA in situ) PMID:8652411; 2 more
- Vps72: (TS19, RNA in situ) PMID:16602821
- Cep120: (TS19, RNA in situ) PMID:16602821
- Inpp5j: (TS22, RNA in situ) PMID:14681479
- Gabra2: (TS28, immunohistochemistry) PMID:16101898
- Myt1l (myelin transcription factor 1-like): (TS19, RNA in situ) PMID:16602821; (TS17, RNA in situ) PMID:15618518
- Chrd: (TS19, RNA in situ) PMID:16602821; (TS22, RNA in situ) PMID:14681479
- Arl6ip1 (ADP-ribosylation factor-like 6 interacting protein 1): (TS19, RNA in situ) PMID:16602821
- Dgkg: (TS22, RNA in situ) PMID:14681479; (TS19, RNA in situ) PMID:16602821
- Onecut3: (TS23, RNA in situ) PMID:21267068; (TS22, RNA in situ) PMID:14681479
- Pi4ka: (TS22, RNA in situ) PMID:14681479
- Fgf5: (TS22, RNA in situ) PMID:14681479
- Nsg1: (TS19, RNA in situ) PMID:16602821
- Cnot1: (TS28, western) PMID:21741365; (TS22, RNA in situ) PMID:14681479; 1 more
- Tfap2d: (TS24, RNA in situ) PMID:12711551; (TS20, RNA in situ) PMID:12711551; 2 more
- Stmn3: (TS22, RNA in situ) PMID:14681479
- Map2k6: (TS22, RNA in situ) PMID:14681479
- Pecam1: (TS22, immunohistochemistry) PMID:26646502; (TS19, RNA in situ) PMID:16602821
- Brdt: (TS19, RNA in situ) PMID:16602821
- Ackr3: (TS19, RNA in situ) PMID:16602821
- Dusp2: (TS19, RNA in situ) PMID:16602821
- Tyr: (TS19, RNA in situ) PMID:16602821
- Dusp10: (TS22, RNA in situ) PMID:14681479
- Npr3: (TS19, RNA in situ) PMID:16602821
- Pfkp: (TS22, RNA in situ) PMID:14681479
- Psap: (TS22, RNA in situ) PMID:14681479
- Ncan: (TS22, immunohistochemistry) PMID:15283989; (TS23, immunohistochemistry) PMID:15283989; 2 more
- Myo10: (TS19, RNA in situ) PMID:16602821
- Slitrk6: (TS26, RNA in situ) PMID:19924824; (TS20, RNA in situ) PMID:21192082
- Pak4: (TS22, RNA in situ) PMID:14681479
- Spag5: (TS22, RNA in situ) PMID:14681479
- Cd200: (TS19, RNA in situ) PMID:16602821
- Scube2: (TS19, RNA in situ) PMID:21822616; (TS16, RNA in situ) PMID:11287194; 3 more
- Rogdi: (TS19, RNA in situ) PMID:16602821
- Fdps: (TS22, RNA in situ) PMID:14681479
- Slc29a1: (TS19, RNA in situ) PMID:16602821
- Hs3st4: (TS22, RNA in situ) PMID:14681479
- Pfkfb4: (TS19, RNA in situ) PMID:16602821; (TS22, RNA in situ) PMID:14681479
- Cox5a: (TS22, RNA in situ) PMID:14681479
- Bcas2 (BCAS2 pre-mRNA processing factor): (TS19, RNA in situ) PMID:16602821
- Sspo: (TS27, RNA in situ) PMID:12909363; (TS28, immunohistochemistry) PMID:12909363; 6 more
- Washc3: (TS19, RNA in situ) PMID:16602821
- Tnk2: (TS26, RNA in situ) PMID:16750431; (TS24, RNA in situ) PMID:16750431; 5 more
- Lhx9: (TS21, RNA in situ) PMID:10756098; (TS21, RNA in situ) PMID:9880598; 7 more
- Rab2b: (TS23, RNA in situ) PMID:21267068
- Herc2: (TS28, western) PMID:27528230
- Lmx1a: (TS19, RNA in situ) PMID:15163631; (TS22, RNA in situ) PMID:14681479
- Bcl2l2: (TS19, RNA in situ) PMID:16602821
- Eno3: (TS22, RNA in situ) PMID:14681479
- Dtx4: (TS19, RNA in situ) PMID:16602821
- Nefh: (TS21, immunohistochemistry) PMID:10864954
- Vcan: (TS19, RNA in situ) PMID:16602821
- Bmp5: (TS19, RNA in situ) PMID:9187146
- Trim2: (TS16, RNA in situ) PMID:15618518; (TS19, RNA in situ) PMID:16602821
- Dlg1: (TS19, RNA in situ) PMID:16602821
- Wdr11: (TS19, RNA in situ) PMID:20887964
- Ptbp2: (TS22, RNA in situ) PMID:14681479
- Hgsnat: (TS19, RNA in situ) PMID:16602821
- Cbfb: (TS22, RNA in situ) PMID:14681479; (TS15, RNA in situ) PMID:20059953; 1 more
- Mlst8: (TS19, RNA in situ) PMID:16602821
- Rbm11: (TS22, RNA in situ) PMID:14681479
- Pbk: (TS22, RNA in situ) PMID:14681479
- Gclm (glutamate-cysteine ligase, modifier subunit): (TS20, RNA in situ) PMID:11933164; (TS16, RNA in situ) PMID:11933164
- Gpd2: (TS22, RNA in situ) PMID:14681479
- Fem1a: (TS19, RNA in situ) PMID:16602821
- Ca15: (TS22, RNA in situ) PMID:14681479
- Lamc3: (TS19, RNA in situ) PMID:16602821
- Septin3: (TS19, RNA in situ) PMID:16602821
- Apcdd1: (TS19, RNA in situ) PMID:15465500; (TS15, RNA in situ) PMID:15465500; 1 more
- Tecr (trans-2,3-enoyl-CoA reductase): (TS22, RNA in situ) PMID:14681479
- Cenpf: (TS22, RNA in situ) PMID:14681479
- Slc12a2: (TS20, RNA in situ) PMID:11287208
- Csnk2a2: (TS22, RNA in situ) PMID:14681479
- Cdkn1b (cyclin dependent kinase inhibitor 1B): (TS19, RNA in situ) PMID:16602821
- Tusc3: (TS22, RNA in situ) PMID:14681479
- Pspc1: (TS22, RNA in situ) PMID:23308148; (TS20, RNA in situ) PMID:23308148
- Drd5: (TS19, RNA in situ) PMID:16602821
- Rbm4: (TS22, RNA in situ) PMID:14681479
- Vldlr: (TS22, RNA in situ) PMID:14681479
- Naip5: (TS19, RNA in situ) PMID:16602821
- Tbk1: (TS22, RNA in situ) PMID:14681479
- Sfn: (TS22, RNA in situ) PMID:14681479
- Traf6: (TS16, RNA in situ) PMID:11007897
- Sppl3: (TS19, RNA in situ) PMID:16602821
- Pcp4l1: (TS28, RNA in situ) PMID:15053978
- Uqcrh (ubiquinol-cytochrome c reductase hinge protein): (TS22, RNA in situ) PMID:14681479
- Gcm2: (TS19, RNA in situ) PMID:16602821
- Igf1: (TS22, RNA in situ) PMID:14681479
- Id2: (TS22, RNA in situ) PMID:19121383; (TS22, RNA in situ) PMID:7637581; 7 more
- Vangl1: (TS28, RNA in situ) PMID:16487141
- Cnot7: (TS28, western) PMID:21741365
- Pax6: (TS20, RNA in situ) PMID:1687460; (TS20, RNA in situ) PMID:12874124; 62 more
- Ndp: (TS28, knock-in reporter) PMID:21055480; (TS27, knock-in reporter) PMID:21055480
- Cntf: (TS22, RNA in situ) PMID:14681479
- Syt11: (TS22, RNA in situ) PMID:14681479
- Cnmd: (TS19, RNA in situ) PMID:16602821
- Dusp14: (TS22, RNA in situ) PMID:14681479
- Itgb1: (TS19, RNA in situ) PMID:16602821
- Sema5a: (TS19, RNA in situ) PMID:16602821; (TS22, RNA in situ) PMID:14681479; 1 more
- Cpt1a: (TS22, RNA in situ) PMID:14681479
- Chl1 (cell adhesion molecule L1-like): (TS19, RNA in situ) PMID:16602821
- Cbr1: (TS22, RNA in situ) PMID:14681479
- Ifnar1 (interferon (alpha and beta) receptor 1): (TS19, RNA in situ) PMID:16602821; (TS22, RNA in situ) PMID:14681479
- Ptprt (protein tyrosine phosphatase receptor type T): (TS22, RNA in situ) PMID:14681479
- Atg4d: (TS19, RNA in situ) PMID:16602821
- Wfdc1: (TS15, RNA in situ) PMID:39947419; (TS17, RNA in situ) PMID:39947419; 1 more
- Etv3: (TS19, RNA in situ) PMID:16602821
- Tctn2: (TS19, RNA in situ) PMID:16602821
- Syne2: (TS22, RNA in situ) PMID:14681479
- Kcnj2: (TS21, RNA in situ) PMID:37968388
- Zbtb20: (TS19, RNA in situ) PMID:16602821; (TS22, RNA in situ) PMID:14681479
- Paxbp1: (TS22, RNA in situ) PMID:14681479
- Ap2b1: (TS19, RNA in situ) PMID:16602821; (TS22, RNA in situ) PMID:14681479
- Kif1a: (TS17, RNA in situ) PMID:15618518
- Eya1: (TS20, RNA in situ) PMID:9006082; (TS19, RNA in situ) PMID:9006082
- Tenm1: (TS22, RNA in situ) PMID:14681479
- St6gal1: (TS22, RNA in situ) PMID:14681479
- Gtf2e1 (general transcription factor II E, polypeptide 1 (alpha subunit)): (TS22, RNA in situ) PMID:14681479
- Mfap2: (TS19, RNA in situ) PMID:16602821
- Ppfia1 (protein tyrosine phosphatase, receptor type, f polypeptide (PTPRF), interacting protein (liprin), alpha 1): (TS19, RNA in situ) PMID:16602821
- Vat1l: (TS19, RNA in situ) PMID:16602821
- Ptger4: (TS19, RNA in situ) PMID:16602821
- Nek6: (TS22, RNA in situ) PMID:14681479
- Rcan1: (TS22, RNA in situ) PMID:14681479; (TS19, RNA in situ) PMID:11231093
- Stat5a: (TS19, RNA in situ) PMID:16602821
- Znrd2: (TS24, RNA in situ) PMID:10512749
- Hmga1: (TS20, RNA in situ) PMID:8957086
- Hbb-bs: (TS19, RNA in situ) PMID:16602821
- Cfh: (TS19, RNA in situ) PMID:16602821
- Hap1 (huntingtin-associated protein 1): (TS22, RNA in situ) PMID:14681479
- Fabp3: (TS22, RNA in situ) PMID:14681479
- Notch4 (notch 4): (TS19, RNA in situ) PMID:16602821
- Bcl6: (TS19, RNA in situ) PMID:16602821
- Pgrmc1: (TS21, RNA in situ) PMID:12210140; (TS18, RNA in situ) PMID:12210140; 2 more
- Atf7 (activating transcription factor 7): (TS19, RNA in situ) PMID:16602821
- Cd38: (TS22, RNA in situ) PMID:14681479
- Ntn1: (TS19, RNA in situ) PMID:16602821; (TS22, RNA in situ) PMID:8978605; 2 more
- Pdk3: (TS22, RNA in situ) PMID:14681479
- Usp8: (TS17, immunohistochemistry) PMID:20633544; (TS20, immunohistochemistry) PMID:20633544; 2 more
- Megf9: (TS27, immunohistochemistry) PMID:16981854; (TS26, immunohistochemistry) PMID:16981854
- Pde9a: (TS22, RNA in situ) PMID:14681479
- Ppp2r5c (protein phosphatase 2, regulatory subunit B', gamma): (TS19, RNA in situ) PMID:16602821
- Ess2 (ess-2 splicing factor): (TS19, RNA in situ) PMID:16602821
- Edf1: (TS19, RNA in situ) PMID:16602821
- Dixdc1 (DIX domain containing 1): (TS20, RNA in situ) PMID:16378754; (TS19, RNA in situ) PMID:18629627; 1 more
- Gch1: (TS22, RNA in situ) PMID:14681479
- Tsc1: (TS19, RNA in situ) PMID:16602821
- Csnk1g3: (TS19, RNA in situ) PMID:16602821
- Slc2a12: (TS22, RNA in situ) PMID:14681479; (TS23, RNA in situ) PMID:21267068
- Bin1: (TS19, RNA in situ) PMID:16602821
- Abr (active BCR-related gene): (TS19, RNA in situ) PMID:16602821
- Cxcl12: (TS22, RNA in situ) PMID:14681479; (TS22, RNA in situ) PMID:38095299; 3 more
- Tspyl2: (TS19, RNA in situ) PMID:16602821
- Pla2r1: (TS19, RNA in situ) PMID:16602821
- Uqcrc1: (TS22, RNA in situ) PMID:14681479
- Hspa12a: (TS19, RNA in situ) PMID:16602821
- Tnc: (TS27, immunohistochemistry) PMID:17722031
- Grin1 (glutamate receptor, ionotropic, NMDA1 (zeta 1)): (TS22, RNA in situ) PMID:14681479
- Ybx3 (Y box protein 3): (TS17, RNA in situ) PMID:20059953; (TS15, RNA in situ) PMID:20059953
- Maf (MAF bZIP transcription factor): (TS15, RNA in situ) PMID:10603348; (TS15, knock-in reporter) PMID:10603348
- Synpr: (TS23, RNA in situ) PMID:21267068
- Gli3: (TS17, RNA in situ) PMID:15618518; (TS17, RNA in situ) PMID:12435361; 7 more
- Igfbp5: (TS19, RNA in situ) PMID:20436479; (TS19, RNA in situ) PMID:16602821
- Ppp1r9b: (TS19, RNA in situ) PMID:16602821
- Ebf1: (TS22, immunohistochemistry) PMID:8756438; (TS22, RNA in situ) PMID:12421703; 2 more
- Nr2e1: (TS16, RNA in situ) PMID:15618518; (TS15, RNA in situ) PMID:20059953; 4 more
- Gpld1: (TS22, RNA in situ) PMID:14681479
- Atg4c: (TS19, RNA in situ) PMID:16602821
- Skor2: (TS20, immunohistochemistry) PMID:18522874
- Tmeff1: (TS15, RNA in situ) PMID:11025219; (TS22, RNA in situ) PMID:14681479
- Trit1: (TS22, RNA in situ) PMID:14681479
- Oat: (TS22, RNA in situ) PMID:14681479
- Pik3c2b: (TS22, RNA in situ) PMID:14681479
- Wwox: (TS26, immunohistochemistry) PMID:15026124
- Slitrk1 (SLIT and NTRK-like family, member 1): (TS25, RNA in situ) PMID:14550773
- Slc7a14: (TS19, RNA in situ) PMID:16602821
- Tlx3: (TS19, RNA in situ) PMID:16602821
- Prdm13: (TS19, RNA in situ) PMID:23639443
- Id3: (TS17, RNA in situ) PMID:17359964; (TS20, RNA in situ) PMID:8989524; 1 more
- Htr1a: (TS19, RNA in situ) PMID:16602821
- Ntm: (TS19, RNA in situ) PMID:16602821; (TS22, RNA in situ) PMID:14681479
- Sybu: (TS23, RNA in situ) PMID:21267068
- Cnih2: (TS22, RNA in situ) PMID:14681479
- Pgm2l1: (TS22, RNA in situ) PMID:14681479
- Phf14 (PHD finger protein 14): (TS17, RNA in situ) PMID:20059953; (TS15, RNA in situ) PMID:20059953; 1 more
- Fer: (TS19, RNA in situ) PMID:16602821
- Hepacam: (TS22, RNA in situ) PMID:14681479
- Rdh13: (TS22, RNA in situ) PMID:14681479
- Thsd7a: (TS19, RNA in situ) PMID:16602821
- Dkk3 (dickkopf WNT signaling pathway inhibitor 3): (TS22, RNA in situ) PMID:14681479; (TS15, RNA in situ) PMID:10495270; 2 more
- Metrnl: (TS19, RNA in situ) PMID:16602821
- Irx2: (TS17, RNA in situ) PMID:9486539; (TS22, RNA in situ) PMID:14681479
- Cldn1: (TS19, RNA in situ) PMID:16602821
- Fnbp1l: (TS23, RNA in situ) PMID:21267068
- Nr2c2: (TS22, RNA in situ) PMID:9593676
- Acvr2b: (TS20, RNA in situ) PMID:7821227; (TS19, RNA in situ) PMID:16602821
- Prkce: (TS23, RNA in situ) PMID:21267068
- Osgin1 (oxidative stress induced growth inhibitor 1): (TS23, RNA in situ) PMID:21267068
- Akt2: (TS19, RNA in situ) PMID:16602821
- Tab2: (TS22, RNA in situ) PMID:14681479
- Spon1: (TS19, RNA in situ) PMID:15163631; (TS26, RNA in situ) PMID:10409509; 2 more
- Csnk1g1: (TS19, RNA in situ) PMID:16602821
- Prc1: (TS22, RNA in situ) PMID:14681479
- Rapsn: (TS19, RNA in situ) PMID:16602821
- Pitx2: (TS19, RNA in situ) PMID:9026314; (TS19, RNA in situ) PMID:9347917; 17 more
- Cdo1: (TS22, RNA in situ) PMID:14681479
- Trim9: (TS19, RNA in situ) PMID:16602821; (TS17, RNA in situ) PMID:15618518; 1 more
- Gsn: (TS19, RNA in situ) PMID:16602821
- Rundc1: (TS19, RNA in situ) PMID:16602821
- Kif15: (TS22, RNA in situ) PMID:14681479
- Trp53inp1: (TS22, RNA in situ) PMID:14681479
- Fmod: (TS19, RNA in situ) PMID:16602821
- Sall1: (TS20, RNA in situ) PMID:11231076; (TS16, RNA in situ) PMID:11231076
- Lmo4 (LIM domain only 4): (TS28, northern) PMID:9840944; (TS16, RNA in situ) PMID:10512198; 3 more
- Sertad4b: (TS22, RNA in situ) PMID:14681479
- Rbp1: (TS19, RNA in situ) PMID:16602821
- Hk2: (TS22, RNA in situ) PMID:14681479
- Nme1: (TS17, RNA in situ) PMID:17033939; (TS17, RNA in situ) PMID:16082520; 1 more
- Rpn1: (TS22, RNA in situ) PMID:14681479
- Snurf (SNRPN upstream reading frame): (TS23, RNA in situ) PMID:21267068
- H2bc4: (TS22, RNA in situ) PMID:14681479
- Ca4: (TS22, RNA in situ) PMID:14681479
- Ces2g: (TS22, RNA in situ) PMID:14681479
- Aco1: (TS22, RNA in situ) PMID:14681479
- Mif: (TS22, RNA in situ) PMID:14681479; (TS19, RNA in situ) PMID:16602821
- Cxcl13: (TS19, RNA in situ) PMID:16602821
- Abhd4: (TS19, RNA in situ) PMID:16602821
- Pla2g4c: (TS19, RNA in situ) PMID:16602821
- Ccnd2 (cyclin D2): (TS17, RNA in situ) PMID:23674600; (TS19, RNA in situ) PMID:16602821; 1 more
- Dgcr8: (TS19, RNA in situ) PMID:16602821
- Elk3: (TS22, RNA in situ) PMID:14681479
- Hcfc2 (host cell factor C2): (TS19, RNA in situ) PMID:16602821
- Uchl4: (TS23, RNA in situ) PMID:21267068
- Elovl5: (TS22, RNA in situ) PMID:14681479
- Bmp4: (TS22, RNA in situ) PMID:14681479; (TS15, RNA in situ) PMID:12361972; 9 more
- Sox11: (TS19, RNA in situ) PMID:16602821; (TS19, RNA in situ) PMID:10925158; 2 more
- Sox5: (TS22, RNA in situ) PMID:14681479
- Btg3: (TS22, RNA in situ) PMID:14681479; (TS19, RNA in situ) PMID:16602821
- Fem1c: (TS19, RNA in situ) PMID:16602821
- Cers4 (ceramide synthase 4): (TS23, RNA in situ) PMID:21267068
- Cpsf4l: (TS19, RNA in situ) PMID:16602821
- Lpar1: (TS20, RNA in situ) PMID:18924241; (TS21, RNA in situ) PMID:21900594
- Cysltr1: (TS19, RNA in situ) PMID:16602821
- Hmgcs1: (TS22, RNA in situ) PMID:14681479
- Arvcf: (TS19, RNA in situ) PMID:16602821
- Extl3: (TS22, RNA in situ) PMID:14681479
- Api5: (TS19, RNA in situ) PMID:16602821
- Dgkq: (TS17, immunohistochemistry) PMID:24079595; (TS19, RNA in situ) PMID:16602821; 1 more
- Msx2: (TS19, RNA in situ); (TS19, RNA in situ) PMID:20059953; 2 more
- Ackr5: (TS19, RNA in situ) PMID:16602821
- Kcnj14: (TS23, RNA in situ) PMID:21267068
- Dut: (TS19, RNA in situ) PMID:16602821
- Rufy3: (TS19, RNA in situ) PMID:16602821
- Rnf11: (TS22, RNA in situ) PMID:14681479
- Olig3: (TS16, RNA in situ) PMID:15618518; (TS19, RNA in situ) PMID:15618518
- Zmiz2: (TS23, RNA in situ) PMID:21267068
- Vps26c (VPS26 endosomal protein sorting factor C): (TS22, RNA in situ) PMID:14681479
- Suclg2: (TS22, RNA in situ) PMID:14681479
- Kmt2e: (TS22, RNA in situ) PMID:14681479
- Abcd2: (TS22, RNA in situ) PMID:14681479
- Dcx (doublecortin): (TS21, RNA in situ) PMID:10533048; (TS20, RNA in situ) PMID:10399932; 5 more
- Sort1: (TS19, RNA in situ) PMID:16602821
- Col9a3: (TS19, RNA in situ) PMID:16602821
- Myo5a: (TS19, RNA in situ) PMID:16602821
- Mtrr: (TS15, knock-in reporter) PMID:17369066
- Ptpru: (TS22, RNA in situ) PMID:14681479
- Dcun1d1: (TS17, RT-PCR) PMID:10777668
- Neo1: (TS22, RNA in situ) PMID:14681479; (TS24, immunohistochemistry) PMID:23457482
- Mef2d: (TS21, RNA in situ) PMID:8614558
- Bcan: (TS22, RNA in situ) PMID:14681479
- Fgfr4: (TS22, RNA in situ) PMID:14681479; (TS19, RNA in situ) PMID:16602821
- Mtmr6: (TS22, RNA in situ) PMID:14681479
- Bdnf: (TS19, RNA in situ) PMID:16602821; (TS22, RNA in situ) PMID:14681479
- Pold1: (TS22, RNA in situ) PMID:14681479
- Map2k1: (TS22, RNA in situ) PMID:14681479
- Esr2: (TS23, RT-PCR) PMID:9772337
- Kitl: (TS20, RNA in situ) PMID:21192082; (TS20, RNA in situ) PMID:1280558; 2 more
- Tec: (TS19, RNA in situ) PMID:16602821
- Vhl: (TS24, RNA in situ) PMID:8521303
- Ano1: (TS19, RNA in situ) PMID:19059364; (TS22, RNA in situ) PMID:14681479; 2 more
- Ywhah: (TS22, RNA in situ) PMID:14681479; (TS19, RNA in situ) PMID:16602821
- Pde1b: (TS22, RNA in situ) PMID:14681479
- Peg3: (TS20, RNA in situ) PMID:8563758; (TS15, RNA in situ) PMID:8563758
- Btf3: (TS17, RNA in situ) PMID:20059953; (TS22, RNA in situ) PMID:14681479; 1 more
- Gsx2: (TS19, RNA in situ) PMID:20436479; (TS20, RNA in situ) PMID:11060228; 1 more
- Mndal: (TS19, RNA in situ) PMID:16602821
- Ctnna1: (TS23, immunohistochemistry) PMID:8174789; (TS22, RNA in situ) PMID:14681479
- Bmp7: (TS20, RNA in situ) PMID:21192082; (TS19, RNA in situ) PMID:9187146; 4 more
- Arhgef10: (TS15, RNA in situ) PMID:14508709
- Atp1a3: (TS22, RNA in situ) PMID:14681479
- Pygo2: (TS20, RNA in situ) PMID:15234002
- Kif4: (TS22, RNA in situ) PMID:14681479
- Ttc28: (TS19, RNA in situ) PMID:16602821
- Notch2: (TS19, RNA in situ) PMID:16602821
- Glycam1: (TS19, RNA in situ) PMID:16602821
- Mafb: (TS17, RNA in situ) PMID:15618518
- Creb3l4: (TS19, RNA in situ) PMID:16602821
- Zeb2: (TS15, RNA in situ) PMID:20059953; (TS22, RNA in situ) PMID:14681479
- Hace1: (TS19, RNA in situ) PMID:16602821
- Ak3 (adenylate kinase 3): (TS22, RNA in situ) PMID:14681479
- Rpl21: (TS20, RNA in situ) PMID:20043235
- Trpv4: (TS19, RNA in situ) PMID:16602821
- Park7 (Parkinson disease (autosomal recessive, early onset) 7): (TS19, RNA in situ) PMID:16602821
- Ssbp2: (TS23, RNA in situ) PMID:21267068
- Anpep: (TS22, RNA in situ) PMID:14681479
- Arf6: (TS19, RNA in situ) PMID:16602821
- Ulk1: (TS19, RNA in situ) PMID:16602821
- Chodl: (TS22, RNA in situ) PMID:14681479
- Gck: (TS22, RNA in situ) PMID:14681479
- Cd81: (TS22, RNA in situ) PMID:14681479
- Dusp9 (dual specificity phosphatase 9): (TS22, RNA in situ) PMID:14681479
- Rexo1: (TS19, RNA in situ) PMID:16602821
- Rec8: (TS22, RNA in situ) PMID:14681479
- Olig1 (oligodendrocyte transcription factor 1): (TS19, RNA in situ) PMID:16602821; (TS17, RNA in situ) PMID:10719888
- Ebf3: (TS15, RNA in situ) PMID:9389446; (TS17, RNA in situ) PMID:11493561; 2 more
- Plcl2: (TS22, RNA in situ) PMID:14681479
- Phgdh: (TS22, RNA in situ) PMID:14681479
- Gli2: (TS19, RNA in situ) PMID:16602821
- Htr5b: (TS19, RNA in situ) PMID:16602821
- Calu: (TS19, RNA in situ) PMID:16602821
- C5ar1: (TS17, RNA in situ) PMID:23420882
- Zfand5: (TS22, RNA in situ) PMID:14681479
- Sorbs1: (TS19, RNA in situ) PMID:16602821
- Runx1t1: (TS22, RNA in situ) PMID:14681479; (TS19, RNA in situ) PMID:19618476
- Eif2b3: (TS19, RNA in situ) PMID:16602821
- Ric8a: (TS20, knock-in reporter) PMID:12971991
- Gsx1: (TS19, RNA in situ) PMID:8589431; (TS17, RNA in situ) PMID:8589431; 4 more
- Lims1: (TS19, RNA in situ) PMID:16602821
- Wnt4 (WNT family member 4): (TS15, RNA in situ) PMID:8275860; (TS19, RNA in situ) PMID:18364260
- Pcyt1a: (TS19, RNA in situ) PMID:16602821
- Rian: (TS19, RNA in situ) PMID:21855964; (TS19, RNA in situ) PMID:21305344; 3 more
- Nedd4l: (TS19, RNA in situ) PMID:16602821
- Marchf1: (TS23, RNA in situ) PMID:21267068
- Efnb1: (TS19, RNA in situ) PMID:16602821; (TS21, RNA in situ) PMID:7649373; 3 more
- Pnrc1: (TS22, RNA in situ) PMID:14681479
- Fabp7: (TS19, RNA in situ) PMID:16602821; (TS19, immunohistochemistry) PMID:18655203; 1 more
- 4833439L19Rik (RIKEN cDNA 4833439L19 gene): (TS19, RNA in situ) PMID:16602821
- Hs6st2: (TS22, RNA in situ) PMID:21951307; (TS22, RNA in situ) PMID:14681479; 1 more
- Sez6: (TS23, RNA in situ) PMID:12351182
- Ceacam1: (TS19, RNA in situ) PMID:16602821
- Medag: (TS19, RNA in situ) PMID:16602821
- Khdrbs1: (TS15, RNA in situ) PMID:20059953; (TS17, RNA in situ) PMID:20059953; 1 more
- Sirpa: (TS19, RNA in situ) PMID:16602821
- Akap8l: (TS19, RNA in situ) PMID:16602821
- Ppm1l: (TS19, knock-in reporter) PMID:27680501
- Bub1: (TS22, RNA in situ) PMID:14681479
- Shroom1: (TS22, RNA in situ) PMID:14681479
- Ppm1n: (TS19, RNA in situ) PMID:16602821
- Srsf10: (TS15, RNA in situ) PMID:20059953; (TS17, RNA in situ) PMID:20059953
- Chrm5: (TS19, RNA in situ) PMID:16602821
- Entpd4: (TS19, RNA in situ) PMID:16602821
- Trh: (TS19, RNA in situ) PMID:16860307
- Rsph1: (TS22, RNA in situ) PMID:14681479
- Epha8 (Eph receptor A8): (TS19, RNA in situ) PMID:16602821; (TS22, RNA in situ) PMID:14681479; 1 more
- Hcn3: (TS23, RNA in situ) PMID:21267068
- Tspan14: (TS19, RNA in situ) PMID:16602821
- Barhl2: (TS15, RNA in situ) PMID:27887593; (TS15, RNA in situ) PMID:14998930; 11 more
- Casr: (TS19, RNA in situ) PMID:16602821
- Ccn1: (TS22, RNA in situ) PMID:14681479
- Dgcr2: (TS19, RNA in situ) PMID:16602821
- Ddc (dopa decarboxylase): (TS20, RNA in situ) PMID:21192082; (TS17, RNA in situ) PMID:21192082; 1 more
- Sdha: (TS22, RNA in situ) PMID:14681479
- Idi1: (TS22, RNA in situ) PMID:14681479
- Tmpo (thymopoietin): (TS22, RNA in situ) PMID:14681479
- Wnt9a: (TS20, RNA in situ) PMID:26755703; (TS22, RNA in situ) PMID:14681479
- Cables1: (TS19, RNA in situ) PMID:16602821
- Fabp5: (TS19, RNA in situ) PMID:16602821
- Wnt3a: (TS20, RNA in situ) PMID:28219675; (TS20, RNA in situ) PMID:2001840; 7 more
- 2410002F23Rik (RIKEN cDNA 2410002F23 gene): (TS19, RNA in situ) PMID:16602821
- Plcd3: (TS22, RNA in situ) PMID:14681479
- Myo1b (myosin IB): (TS19, RNA in situ) PMID:16602821
- Prkag2: (TS22, RNA in situ) PMID:14681479
- Ckb: (TS22, RNA in situ) PMID:14681479
- Lgi3: (TS23, RT-PCR) PMID:16545924
- Chchd3: (TS19, RNA in situ) PMID:16602821
- Plod1: (TS22, RNA in situ) PMID:14681479
- Ywhae: (TS22, RNA in situ) PMID:14681479
- Cygb: (TS28, RNA in situ) PMID:16899760
- Fgf17: (TS19, RNA in situ) PMID:10381577; (TS17, RNA in situ) PMID:9651520; 2 more
- Galk2: (TS22, RNA in situ) PMID:14681479
- Six3 (sine oculis-related homeobox 3): (TS22, RNA in situ) PMID:14681479; (TS22, RNA in situ) PMID:15973738; 10 more
- Bmpr2: (TS19, RNA in situ) PMID:16602821
- Nsmf (NMDA receptor synaptonuclear signaling and neuronal migration factor): (TS19, RNA in situ) PMID:16602821
- Lta4h: (TS22, RNA in situ) PMID:14681479
- F2rl2 (coagulation factor II thrombin receptor like 2): (TS19, RNA in situ) PMID:16602821
- Slc39a12: (TS22, RNA in situ) PMID:14681479
- Ak1 (adenylate kinase 1): (TS22, RNA in situ) PMID:14681479
- F2rl3: (TS19, RNA in situ) PMID:16602821
- Pde1a: (TS22, RNA in situ) PMID:14681479
- Atp1a1: (TS22, RNA in situ) PMID:14681479
- Atmin: (TS19, RNA in situ) PMID:16602821
- Etv4 (ets variant 4): (TS17, RNA in situ) PMID:15618518; (TS18, RNA in situ) PMID:15618518
- Ptchd1: (TS23, RT-PCR) PMID:28416808; (TS21, RT-PCR) PMID:28416808
- Sat1: (TS22, RNA in situ) PMID:14681479
- Neurog1: (TS21, RNA in situ) PMID:23027973; (TS21, RT-PCR) PMID:23027973; 2 more
- Spast: (TS22, RNA in situ) PMID:14681479
- Islr2: (TS17, RNA in situ) PMID:18848646; (TS22, RNA in situ) PMID:14681479
- Fgfr2: (TS22, RNA in situ) PMID:14681479; (TS19, RNA in situ) PMID:16602821
- Prkar2b (protein kinase, cAMP dependent regulatory, type II beta): (TS19, RNA in situ) PMID:16602821; (TS23, RNA in situ) PMID:21267068
- Elavl3: (TS19, RNA in situ) PMID:16602821; (TS19, immunohistochemistry) PMID:33462115
- Pdcd1lg2: (TS28, immunohistochemistry) PMID:23090063
- Mcfd2: (TS19, RNA in situ) PMID:16602821
- Cyp4v3: (TS19, RNA in situ) PMID:16602821
- Gja1: (TS21, immunohistochemistry) PMID:1315676; (TS15, RNA in situ) PMID:9285645; 3 more
- Ube2k: (TS22, RNA in situ) PMID:14681479
- Chrna3: (TS19, RNA in situ) PMID:16602821
- Ckm: (TS22, RNA in situ) PMID:14681479
- Pgam1: (TS22, RNA in situ) PMID:14681479
- Maml1: (TS15, RNA in situ) PMID:15019995
- Ybx1: (TS21, RNA in situ) PMID:17082189
- Neurog2: (TS17, RNA in situ) PMID:11306624; (TS17, RNA in situ) PMID:8948587; 13 more
- Drd1: (TS22, RNA in situ) PMID:14681479
- Glce: (TS19, RNA in situ) PMID:16602821; (TS22, RNA in situ) PMID:14681479
- Mcm5: (TS15, RNA in situ) PMID:20059953; (TS17, RNA in situ) PMID:20059953; 1 more
- Ccnl2 (cyclin L2): (TS22, RNA in situ) PMID:14681479
- Slc39a3: (TS22, RNA in situ) PMID:14681479
- Carm1: (TS17, RNA in situ) PMID:20059953; (TS19, RNA in situ) PMID:16602821
- Dynll2: (TS23, RNA in situ) PMID:21267068
- Adra2a: (TS19, RNA in situ) PMID:16602821
- Dpy19l1: (TS22, RNA in situ) PMID:22028030; (TS22, immunohistochemistry) PMID:22028030
- Parp2: (TS19, RNA in situ) PMID:16602821
- Pvalb: (TS19, RNA in situ) PMID:16602821
- Adcyap1r1: (TS19, RNA in situ) PMID:9729410
- Chrm4: (TS19, RNA in situ) PMID:16602821; (TS22, RNA in situ) PMID:14681479
- Neurod6: (TS22, RNA in situ) PMID:14681479
- Mcm3: (TS19, RNA in situ) PMID:20059953; (TS15, RNA in situ) PMID:20059953
- Smarca5: (TS22, RNA in situ) PMID:14681479
- Nnat: (TS17, RNA in situ) PMID:7556909; (TS19, RNA in situ) PMID:16602821
- Akap10: (TS19, RNA in situ) PMID:16602821
- Lrp12: (TS19, RNA in situ) PMID:16602821
- Sorcs2: (TS19, RNA in situ) PMID:11165493
- Kdm1b: (TS22, RNA in situ) PMID:14681479
- Hes6: (TS22, RNA in situ) PMID:14681479; (TS20, RNA in situ) PMID:10851137; 1 more
- Bsg: (TS23, RNA in situ) PMID:9639355; (TS21, RNA in situ) PMID:9639355
- Wls: (TS17, knock-in reporter) PMID:25209290
- Mtus2: (TS23, RNA in situ) PMID:21267068
- Manf: (TS19, RNA in situ) PMID:16602821
- Sim1: (TS15, RNA in situ) PMID:8812055; (TS19, RNA in situ) PMID:11830575; 11 more
- Ttr: (TS19, RNA in situ) PMID:16602821; (TS20, RNA in situ) PMID:15975937; 1 more
- Cry2: (TS22, RNA in situ) PMID:14681479
- Shtn1: (TS23, RNA in situ) PMID:21267068
- Gdf7: (TS20, RNA in situ) PMID:15975937
- Csnk1e: (TS19, RNA in situ) PMID:16602821
- Atp6v1g1: (TS22, RNA in situ) PMID:14681479
- Robo1: (TS20, RNA in situ) PMID:10864955; (TS23, RNA in situ) PMID:10864955; 3 more
- Gad2: (TS17, immunohistochemistry) PMID:15071116; (TS22, RNA in situ) PMID:14681479; 5 more
- Mpdz: (TS19, RNA in situ) PMID:16602821
- Eif3c: (TS19, RNA in situ) PMID:16602821
- 9330169B04Rik: (TS23, RNA in situ) PMID:21267068
- Usp14: (TS19, RNA in situ) PMID:16602821

Structure: diencephalon
Identifier: EMAPA:16896
Parent terms: part of future forebrain; part of forebrain
Child terms with annotated genes: future neurohypophysis (41); diencephalon gland (46); 3rd ventricle (114); diencephalon floor plate (68); diencephalon lamina terminalis (31); diencephalon lateral wall (1179); diencephalon roof plate (158); epithalamus (328); hypothalamus (4120); thalamus (3846); diencephalon meninges (141); diencephalon internal capsule (3); anterior commissure (42); diencephalon marginal layer (29); diencephalon ventricular layer (788); diencephalon mantle layer (731); optic tract (23); prethalamus (169); pituitary gland (2622); zona limitans intrathalamica (36); prosomere (54); diencephalon subventricular zone (9); diencephalon vascular element (4)
